# HSF2

Organism: Homo sapiens
Source: Harmonizome dataset Pathway Commons Protein-Protein Interactions
Set type: interacting protein
Association: protein-protein associations from low-throughput or high-throughput protein-protein interaction data
Measurement: association by data aggregation

heat shock transcription factor 2. The protein encoded by this gene belongs to the HSF family of transcription factors that bind specifically to the heat-shock promoter element and activate transcription. Heat shock transcription factors activate heat-shock response genes under conditions of heat or other stresses. Alternatively spliced transcript variants encoding different isoforms have been found for this gene. [provided by RefSeq, Jul 2011] (NCBI Entrez Gene Database, 3298)

Genes (75):
AGO2, BAG1, BAG2, BAG3, BAG4, BAG5, CALCR, CDC20, CDC27, CUL3, DNAAF11, DNM3, DSN1, EDEM3, EPS15, EPS15L1, ERCC2, FBXO24, FKBP5, FOXD4L6, FZR1, GANAB, HSF1, HSF2BP, HSF4,
HSPA2, HSPA4L, HSPB1, HSPBP1, HUS1B, IRS4, KIFC3, KNL1, KPNA3, KPNA4, MCM5, MOS, MYO15A, NCAPG, NDC80, NLRP12, NME2, NRF1, NUF2, NUP62, OGT, PCGF2, PIF1, PIWIL1, PMF1,
PPP2R1A, PRKCSH, RABEP1, SESTD1, SIRT6, SPC24, STUB1, SUGT1, SUMO1, SUMO2, SUMO3, TACC3, TAF1, TARBP1, TET3, TFDP3, THAP11, TIMM13, TPM2, TRIM7, UBC, UBE2I, URI1, USP49, WSB2

Link: http://www.ncbi.nlm.nih.gov/gene/3298
